autosomal dominant mutilating palmoplantar keratoderma with periorificial keratotic plaques
Rattus norvegicus, Alliance of Genome Resources disease annotations

A mutilating palmoplantar keratoderma with periorificial keratotic plaques that has material basis in heterozygous mutation in the TRPV3 gene on chromosome 17p13.2.

Identifier: DOID:0112013
Synonyms: autosomal dominant Olmsted syndrome; mutilating palmoplantar keratoderma with periorificial keratotic plaques 1; OLMS1; Olmsted syndrome 1; PPKM1
Parent terms: is a autosomal dominant disease; is a mutilating palmoplantar keratoderma with periorificial keratotic plaques
Evidence codes: IEA electronic annotation

Associated genes (1):
- Trpv3 (transient receptor potential cation channel, subfamily V, member 3): implicated via orthology, IEA based on TRPV3 (Hsa)
